# Egg coat

Organism: Homo sapiens
Source: Enrichr library Jensen COMPARTMENTS
Set type: proteins located in a subcellular compartment
Resource: http://compartments.jensenlab.org/

Genes (108):
ABL2, ACR, ACRBP, ADCY10, AKAP3, ALB, AMBP, ANO3, ANO6, ARL2, ASTL, B4DEV8, BANF1, BMERB1, BMP10, C6orf58, CATSPER1, CATSPER2, CATSPER3, CATSPERB, CATSPERG, CBLN1, CBR1, CCNI, CD52,
CILK1, CLGN, CPLX1, CPLX2, CRISP1, CRISP2, CTRL, CTSZ, CUZD1, DCSTAMP, DMBT1, DPY19L2, DPY19L3, EGF, ENG, EQTN, FES, FIGLA, FURIN, GCHFR, GDF2, GJA4, GOLGA1, GOLGA3, GOPC,
GP2, GYPC, HACD3, HPN, HPX, INHBA, ITIH4, IZUMO1, KCNU1, KLK11, LECT2, LGALS7, LGALS7B, LMLN, MFGE8, MSMB, MSMP, NADK, NAT10, NLRP5, OVGP1, PCDH15, PDPN, PKDREJ, PLCB1,
PLCD4, PLVAP, PMP2, PRSS1, PSMA1, PSMD8, PTP4A2, SERPINA10, SNORA73B, SPACA3, SPAG9, SPAM1, SPINK2, STX1B, TAMALIN, TECTA, TECTB, TMEFF2, TPRG1L, TYRP1, UBA1, UBR7, UMOD, VAPA, VDAC2,
VPS39, VWF, WRNIP1, ZIC1, ZP1, ZP2, ZP3, ZPBP
